# BC048403

Organism: Mus musculus
Source: miEAA, miRTarBase mature

microRNAs (5):
mmu-miR-1943-5p, mmu-miR-741-3p, mmu-miR-882, mmu-miR-3473a, mmu-miR-185-5p
